Gene list: Leishmania phagocytosis
Species: Homo sapiens
Database: Harmonizome dataset Reactome Pathways 2024
Link: https://reactome.org/PathwayBrowser/#/R-HSA-9664417
Set type: pathway
Association: protein-pathway associations from curated pathways
Measurement: association by literature curation

Genes (63):
ABI1, ABI2, ABL1, ACTB, ACTG1, ACTR2, ACTR3, ARPC1A, ARPC1B, ARPC2, ARPC3, ARPC4, ARPC5, BAIAP2, BRK1, BTK, CD247, CD3G, CDC42, CRK, CYFIP1, CYFIP2, DOCK1, ELMO1, ELMO2,
FCGR3A, FGR, FYN, GRB2, HCK, IGH, IGL, IGLL5, LOC102723407, LYN, MAPK1, MAPK3, MYH2, MYH9, MYO10, MYO1C, MYO5A, MYO9B, NCK1, NCKAP1, NCKAP1L, NCKIPSD, PTK2, RAC1, SRC,
SYK, VAV1, VAV2, VAV3, WAS, WASF1, WASF2, WASF3, WASL, WIPF1, WIPF2, WIPF3, YES1
